Disease: myocarditis
Species: Mus musculus
Database: Alliance of Genome Resources disease annotations
Description: An extrinsic cardiomyopathy that is characterized as an inflammation of the heart muscle.
Identifier: DOID:820
Synonyms: Carditis; Myocardial Inflammation; Myocarditides
Parent terms: is a cardiomyopathy; is a extrinsic cardiomyopathy
Child terms with annotated genes: neonatal nephrocutaneous inflammatory syndrome (1); neonatal inflammatory skin and bowel disease 1 (1); autoimmune myocarditis (25); acute myocarditis (1); rheumatic myocarditis (4)
Evidence codes: IEA electronic annotation

Associated genes (41):
- Ccl2 (C-C motif chemokine ligand 2): marker via orthology, IEA based on CCL2 (Hsa)
- Cd40lg (CD40 ligand): implicated via orthology, IEA based on Cd40lg (Rno)
- Mif (macrophage migration inhibitory factor (glycosylation-inhibiting factor)): implicated via orthology, IEA based on Mif (Rno)
- S100a8 (S100 calcium binding protein A8 (calgranulin A)): implicated via orthology, IEA based on S100A8 (Hsa)
- Cxcl10 (C-X-C motif chemokine ligand 10): implicated via orthology, IEA based on Cxcl10 (Rno)
- Cd55b (CD55 molecule, decay accelerating factor for complement B): implicated via orthology, IEA based on CD55 (Hsa)
- Itgb2l (integrin beta 2-like): marker via orthology, IEA based on ITGB2 (Hsa)
- H2-Ab1 (histocompatibility 2, class II antigen A, beta 1): implicated via orthology, IEA based on HLA-DQB1 (Hsa)
- Cd55 (CD55 molecule, decay accelerating factor for complement): implicated via orthology, IEA based on CD55 (Hsa)
- Hamp2 (hepcidin antimicrobial peptide 2): marker via orthology, IEA based on HAMP (Hsa)
- Il22 (interleukin 22): implicated via orthology, IEA based on Il22 (Rno)
- Cyp11b2 (cytochrome P450, family 11, subfamily b, polypeptide 2): marker via orthology, IEA based on Cyp11b2 (Rno)
- Ace (angiotensin I converting enzyme): implicated via orthology, IEA based on Ace (Rno)
- Gm5849 (predicted gene 5849): implicated via orthology, IEA based on S100A9 (Hsa)
- Itgb2 (integrin beta 2): marker via orthology, IEA based on ITGB2 (Hsa)
- Ctla4 (cytotoxic T-lymphocyte-associated protein 4): implicated via orthology, IEA based on Ctla4 (Rno)
- Cx3cl1 (C-X3-C motif chemokine ligand 1): marker via orthology, IEA based on Cx3cl1 (Rno)
- Il10 (interleukin 10): implicated via orthology, IEA based on Il10 (Rno)
- Ptger4 (prostaglandin E receptor 4 (subtype EP4)): implicated via orthology, IEA based on Ptger4 (Rno)
- Adrb2 (adrenergic receptor, beta 2): implicated via orthology, IEA based on Adrb2 (Rno)
- Icam1 (intercellular adhesion molecule 1): marker via orthology, IEA based on ICAM1 (Hsa)
- Ppa2 (pyrophosphatase (inorganic) 2): implicated via orthology, IEA based on PPA2 (Sce)
- Icos (inducible T cell co-stimulator): implicated via orthology, IEA based on Icos (Rno)
- Ccl12 (C-C motif chemokine ligand 12): marker via orthology, IEA based on CCL2 (Hsa)
- Mir146b (microRNA 146b): implicated via orthology, IEA based on MIR146B (Hsa)
- Stat6 (signal transducer and activator of transcription 6): marker via orthology, IEA based on Stat6 (Rno)
- Vcam1 (vascular cell adhesion molecule 1): marker via orthology, IEA based on VCAM1 (Hsa)
- Txn1 (thioredoxin 1): marker via orthology, IEA based on TXN (Hsa)
- Tnfsf11 (tumor necrosis factor (ligand) superfamily, member 11): marker via orthology, IEA based on Tnfsf11 (Rno)
- Tnfrsf11b (tumor necrosis factor receptor superfamily, member 11b (osteoprotegerin)): marker via orthology, IEA based on Tnfrsf11b (Rno)
- Il22b (interleukin 22B): implicated via orthology, IEA based on Il22 (Rno)
- Ppa1 (pyrophosphatase (inorganic) 1): implicated via orthology, IEA based on PPA2 (Sce)
- Tnfrsf11a (tumor necrosis factor receptor superfamily, member 11a, NFKB activator): marker via orthology, IEA based on Tnfrsf11a (Rno)
- Lcn2 (lipocalin 2): marker via orthology, IEA based on Lcn2 (Rno)
- Cxcr3 (C-X-C motif chemokine receptor 3): implicated via orthology, IEA based on Cxcr3 (Rno)
- Gja1 (gap junction protein, alpha 1): marker via orthology, IEA based on GJA1 (Hsa)
- S100a9 (S100 calcium binding protein A9 (calgranulin B)): implicated via orthology, IEA based on S100A9 (Hsa)
- Hamp (hepcidin antimicrobial peptide): marker via orthology, IEA based on HAMP (Hsa)
- Spp1 (secreted phosphoprotein 1): implicated via orthology, IEA based on Spp1 (Rno)
- Casp3 (caspase 3): marker via orthology, IEA based on CASP3 (Hsa)
- Il17a (interleukin 17A): implicated via orthology, IEA based on Il17a (Rno)

Further genes annotated to more specific terms (23):
Ager, Reg3b, Rorc, Foxp3, Cav2, Fgl2, Sirt1, Grk2, Cav1, Hmgb1, Rps6, Il6, Gsn, Kcna5, Cd40, Egfr, Myh6, Il13, Pparg, Adam17, Sele, Cd28, Hspa5
